sterol homeostasis
Schizosaccharomyces pombe, Gene Ontology annotations

Any process involved in the maintenance of an internal steady state of sterol within an organism or cell.

Identifier: GO:0055092
Parent terms: is a lipid homeostasis
Aspect: biological process
Evidence codes: EXP inferred from experiment

Genes annotated directly (1):
- ltc1 (sterol transfer protein Ltc1): involved in, EXP PMID:40124504
